branching involved in ureteric bud morphogenesis
Danio rerio, Gene Ontology annotations

The process in which the branching structure of the ureteric bud is generated and organized. The ureteric bud is an epithelial tube that grows out from the metanephric duct. The bud elongates and branches to give rise to the ureter and kidney collecting tubules.

Identifier: GO:0001658
Synonyms: ureteric bud branching
Parent terms: is a branching morphogenesis of an epithelial tube; part of ureteric bud morphogenesis
Child terms with annotated genes: branch elongation involved in ureteric bud branching (1)
Aspect: biological process
Evidence codes: ISS sequence or structural similarity

Genes annotated directly (2):
- gdnfa (glial cell derived neurotrophic factor a): involved in, ISS
- tcf21 (transcription factor 21): involved in, ISS

Further genes annotated to more specific terms (1):
- fgf1a (fibroblast growth factor 1a)
